Organism: Homo sapiens
Source: HGNC gene groups

Members (4):
UCHL5, UCHL3, UCHL1, BAP1

Gene group: Ubiquitin C-terminal hydrolases (UCHL)
Identifier: HGNC group 998
Parent terms: subgroup of Deubiquinating enzymes
